ketoconazole CTD 00006190
Homo sapiens, Enrichr library DSigDB

Set type: genes related to a drug: targets, kinase assay hits, perturbation signatures and literature links
Resource: http://tanlab.ucdenver.edu/DSigDB/DSigDBv1.0/

Genes (73):
- ABCB1 (ATP binding cassette subfamily B member 1)
- ABCB11 (ATP binding cassette subfamily B member 11)
- ABCC2 (ATP binding cassette subfamily C member 2)
- AHR (aryl hydrocarbon receptor)
- AP1S1 (adaptor related protein complex 1 subunit sigma 1)
- AR (androgen receptor)
- ASNS (asparagine synthetase (glutamine-hydrolyzing))
- BAZ2B (bromodomain adjacent to zinc finger domain 2B)
- CASP3 (caspase 3)
- CBX1 (chromobox 1)
- CXCL8 (C-X-C motif chemokine ligand 8)
- CYP11B1 (cytochrome P450 family 11 subfamily B member 1)
- CYP11B2 (cytochrome P450 family 11 subfamily B member 2)
- CYP17A1 (cytochrome P450 family 17 subfamily A member 1)
- CYP19A1 (cytochrome P450 family 19 subfamily A member 1)
- CYP1A1 (cytochrome P450 family 1 subfamily A member 1)
- CYP1A2 (cytochrome P450 family 1 subfamily A member 2)
- CYP1B1 (cytochrome P450 family 1 subfamily B member 1)
- CYP26A1 (cytochrome P450 family 26 subfamily A member 1)
- CYP2B6 (cytochrome P450 family 2 subfamily B member 6)
- CYP2C19 (cytochrome P450 family 2 subfamily C member 19)
- CYP2C8 (cytochrome P450 family 2 subfamily C member 8)
- CYP2C9 (cytochrome P450 family 2 subfamily C member 9)
- CYP2D6 (cytochrome P450 family 2 subfamily D member 6 (gene/pseudogene))
- CYP2E1 (cytochrome P450 family 2 subfamily E member 1)
- CYP2J2 (cytochrome P450 family 2 subfamily J member 2)
- CYP3A4 (cytochrome P450 family 3 subfamily A member 4)
- CYP3A5 (cytochrome P450 family 3 subfamily A member 5)
- CYP4F12 (cytochrome P450 family 4 subfamily F member 12)
- CYP4F2 (cytochrome P450 family 4 subfamily F member 2)
- CYP51A1 (cytochrome P450 family 51 subfamily A member 1)
- DEPP1 (DEPP autophagy regulator 1)
- EHMT2 (euchromatic histone lysine methyltransferase 2)
- ESR1 (estrogen receptor 1)
- FABP1 (fatty acid binding protein 1)
- FNDC4 (fibronectin type III domain containing 4)
- GDPD3 (glycerophosphodiester phosphodiesterase domain containing 3)
- GSTP1 (glutathione S-transferase pi 1)
- HMOX1 (heme oxygenase 1)
- HPN (hepsin)
- HSD11B2 (hydroxysteroid 11-beta dehydrogenase 2)
- HSP90AA1 (heat shock protein 90 alpha family class A member 1)
- HSPB1 (heat shock protein family B (small) member 1)
- IL4 (interleukin 4)
- IL5 (interleukin 5)
- INHBE (inhibin subunit beta E)
- KCNA5 (potassium voltage-gated channel subfamily A member 5)
- KCNH2 (potassium voltage-gated channel subfamily H member 2)
- KDM4A (lysine demethylase 4A)
- LSS (lanosterol synthase)
- MAPK8 (mitogen-activated protein kinase 8)
- MPHOSPH8 (M-phase phosphoprotein 8)
- NCOA1 (nuclear receptor coactivator 1)
- NFE2L2 (NFE2 like bZIP transcription factor 2)
- NQO1 (NAD(P)H quinone dehydrogenase 1)
- NR0B2 (nuclear receptor subfamily 0 group B member 2)
- NR1H4 (nuclear receptor subfamily 1 group H member 4)
- NR1I2 (nuclear receptor subfamily 1 group I member 2)
- NR1I3 (nuclear receptor subfamily 1 group I member 3)
- NUPR1 (nuclear protein 1, transcriptional regulator)
- PLA2G7 (phospholipase A2 group VII)
- POR (cytochrome p450 oxidoreductase)
- PREPL (prolyl endopeptidase like)
- REN (renin)
- SERPINA3 (serpin family A member 3)
- SLC2A3 (solute carrier family 2 member 3)
- SLC6A3 (solute carrier family 6 member 3)
- STK33 (serine/threonine kinase 33)
- TAGLN (transgelin)
- TDP1 (tyrosyl-DNA phosphodiesterase 1)
- TNF (tumor necrosis factor)
- VDR (vitamin D receptor)
- WIPI1 (WD repeat domain, phosphoinositide interacting 1)
